Organism: Rattus norvegicus
Source: miEAA, miRTarBase mature

microRNAs (6):
rno-miR-374-5p rno-miR-124-3p rno-miR-25-3p rno-miR-290 rno-miR-494-3p rno-miR-92a-3p

microRNA set: Vsnl1
